Organism: Danio rerio
Source: Gene Ontology annotations
Aspect: molecular function
Evidence codes: IEA electronic annotation; ISS sequence or structural similarity

Genes annotated directly (2):
- setdb1a (SET domain bifurcated histone lysine methyltransferase 1a): enables, ISS; IEA
- setdb1b (SET domain bifurcated histone lysine methyltransferase 1b): enables, ISS; IEA

GO term: histone H3K9 dimethyltransferase activity
Catalysis of the reaction: L-lysyl9-[histone H3] + 2 S-adenosyl-L-methionine = 2 H+ + N6,N6-dimethyl-L-lysyl9-[histone H3] + 2 S-adenosyl-L-homocysteine. This reaction is the successive addition of two methyl groups to the unmethylated lysine residue at position 9 of histone H3, producing histone H3K9me2.
Identifier: GO:0140942
Synonyms: histone H3K9 dimethylase activity; histone H3K9 mono/dimethylase activity; histone lysine N-dimethyltransferase activity (H3-K9 specific)
Parent terms: is a histone H3K9 methyltransferase activity
